vas deferens (part 3 of 3)
Sus scrofa, TISSUES (Jensen lab), experiments channel; confidence from 1 to 5

A spermatic duct especially of a higher vertebrate that in the human male is a thick-walled tube about two feet (0.61 meters) long that begins at and is continuous with the tail of the epididymis and eventually joins the duct of the seminal vesicle to form the ejaculatory duct.

Identifier: BTO:0001427
Parent terms: is a internal male genital organ
Aspect: BrendaTissueOBO

Genes annotated directly: confidence 1, Array, continued:
SSH3, F1RHI4_PIG, SLC3A1, SLC9A1, NIPAL1, CHIC1, FMR1, RNF224, QTMAN, LAMTOR5, DR1, VASH1, RRAGC, TGFBR1, NAA10, FCHSD2, TMUB1, SLC9A6, LCLAT1, PLA2G2C, FAM20B, PTBP3, HECTD3, RNF152, ARHGAP35,
SOBP, TMEM33, COMMD1, DCUN1D5, CDK6, LOC100515643, C1orf74, DDX54, CIC, PTGER3, NEK9, XPO5, MCM2, LSAMP, LSM14A, FUOM, PPP2R5C, TXN, LOC100156664, USP8, ARHGAP42, EPHB2, AFF2, NKD1, FBP1,
GOLGA3, TTC14, GSR, CARD10, BCKDK, STK3, NNAT, ASH1L, APOD, THOC7, DELE1, PDCD5, FOXE3, TNRC6C, SLC5A1, GGTA1, TOX3, MFAP2, MRPL48, RAB40B, ELP2, SH3GLB1, BMP6, BCR, SUCO,
PAPPA, RCSD1, RICTOR, STXBP1, TRIAP1, WLS, COX6B1, TEX261, COPG2, OSTF1, NEK4, ABCE1, RAI14, EZR, TMEM191C, ABL1, CCNC, AEBP2, CYTH4, NAMPT, PTCH1, CLASP2, POLR2H, AIF1, UQCRC1,
CCM2, SOX9, TSPAN9, TMC7, P3H1, RPS8, EIF1B, ARHGAP6, NFYC, NCEH1, GTPBP4, ATP6AP2, ACTR3B, SNRK, DDAH1, PCED1A, SLC50A1, GCN1, BRI3BP, ERP29, METAP2, TENM1, SFMBT2, PHF12, SUN2,
STRADB, PDPR, EIF4G1, TMCC3, NAPA, RANBP9, HEYL, STX17, TMEM150C, EHMT2, ATL3, ANGPTL1, SCARA3, DNAJC13, ROCK1, TOMM22, CENPW, GPBP1, PHACTR2, ANKH, SCAMP3, A0A287AW63_PIG, LOC100511937, POLR2M, TEAD3,
SNX29, GAMT, PHF19, ATP5MF, GNB5, ADCY5, SERTAD2, ATP8B2, I3LKY7_PIG, MEX3C, CLIP1, TIPRL, POGK, NDUFS7, STK35, CCDC6, PLEKHM1, PTBP2, MROH1, CNTN4, TAOK3, EIF3A, TMEM167B, BMP1, UXS1,
RXFP2, GGT5, KDELR1, ZFP64, ICMT, SFXN3, CDK5RAP3, MIR214, MPDZ, STAG1, LGI3, LOC100736566, KIAA0930, GTF2E2, ARID4B, TM2D2, ACACA, AMZ2, NDEL1, MIF4GD, NDUFA9, UBLCP1, GLB1L2, MBTD1, DCP1A,
LGI4, ARAF, M6PR, MNAT1, TMEM43, BRICD5, RAB15, IL17RD, POP7, ABCF3, REST, GDI2, ZNRF3, FOXP2, ANKLE2, LOC100623255, SPOP, HLTF, MIR185, ARHGEF17, CNTFR, CBX5, DENND1B, MDC1, SRPRB,
IDE, SLC25A36, BCL2L11, ARPC5L, PPM1F, NMT1, FAM135A, TAX1BP1, IDH3A, CNTF, SPRY1, ABCC1, SF3A1, DYNC2H1, SNRNP200, ST6GALNAC2, FGF2, GAS2L3, MOV10, SH3D19, GGA1, NAA25, TMEM254, CTSS, RIC8B,
HOXA10, DTNBP1, CA11, GPR137B, INHA, LZIC, MED23, SRC, A0A287AX26_PIG, KIAA2013, LOC100626318, NDFIP1, TPD52, ACER2, UTP23, COBLL1, ANXA8, PLEC, FRAS1, ARPIN, CIAO2B, RPP21, PDLIM5, EML4, ING3,
KYAT3, RHEB, ERO1A, GALNT1, SETD3, COX7C, PPP1R7, ERCC6L2, PLAC8, CHPT1, IVD, COX15, PDGFC, BHLHE40, LOC106504189, IKBIP, AP3S2, C8orf37, SUOX, ACVR2A, TRAM1, RPP25L, INTS9, RALB, SKIC8,
AKAP12, GABARAPL2, MAP1LC3B, VSTM2A, HSF4, SLC37A4, SLC25A4, FCER1G, RCC2, NIPBL, TNFRSF1A, CCT8, RFC2, ZNF609, HHIP, FXR1, BACE1, CCNL2, CAMKK2, PARP14, EPB41, LOC100738642, UBE2N, BCAS3, AP2M1,
CSMD1, OGFOD2, KIF13B, AHCYL2, BCAT2, UTP11, RBM6, WDR70, SSR3, GSG1L, PROCR, FBXO30, BMP2K, SIN3A, UBQLN4, MIR192, STK36, PDE8A, BRCA1, CLEC16A, LOC100522225, IP6K1, MIS18BP1, PHACTR3, ANXA7,
CHST2, CENPM, UBR1, TMEM184B, CSRNP3, LOC100154182, MRPL39, XPNPEP3, NASP, ARHGEF3, BSCL2, FOXQ1, CLDN11, SUCLG2, P4HA3, UBE2K, BDP1, C1GALT1, SBDS, HACE1, SRSF9, CABLES1, DAAM1, MOSPD1, FXYD5,
E2F4, MRPL52, ACOT9, LOC100153205, ARHGAP32, INTS12, ALPK1, LOC100621521, GIGYF1, CHI3L1, TES, DUSP12, RAB11A, SPINT2, ALDH18A1, FNDC3A, ZBTB22, SCART1, HPSE, SERAC1, MSH4, HVCN1, POGLUT3, RPL27A, FBXO11,
DNAJB11, DGKH, RGMA, PSMD8, DLL1, HEXIM1, A0A5G2QQM5_PIG, DERL3, ALG13, HELZ, GOLM1, BAIAP2, DOCK8, HDDC3, PXDC1, CYP7B1, IBTK, ADCY9, MAMLD1, C14H12orf43, VPS13B, PHYHIPL, ZDHHC3, RFX7, FNBP1L,
ZC3H13, FBRSL1, PEA15, ELP3, ZNF24, MIR1224, GPBP1L1, FILIP1L, PCSK5, PIK3AP1, ZFAND2B, DNASE1L1, ATXN3, AFDN, TRAPPC4, MYD88, LRRC58, NDUFS2, ORMDL1, PDZRN3, FRRS1, CHURC1, NUDCD1, F1RF63_PIG, PSMC5,
NRM, TTC22, SCFD1, ANKRD13C, HEATR5B, CLN6, PRR30, VPS26A, DENND1A, SLC2A8, CHST10, RIMKLB, TMEM185A, LXN, ZNF800, TCHHL1, LARP4, RAB3GAP2, SLC25A28, TMED3, TMEM144, DNMT3B, PARD3B, RLIM, LRRC1,
ASAP3, CASK, SSR1, CDC7, ZNF329, MET, PAQR6, UBR2, EPDR1, EPB41L4B, ASAH1, CDK13, PIP4K2A, WBP11, IL17B, BTBD9, TRIM25, SKIC2, TSTD1, CD58, NUP205, MSL2, OXR1, DTNA, ZCCHC2,
SLC25A1, MRTFA, RNF2, UBE2J1, DHRS7, SYNGR1, LPIN3, ERFE, CYB5R3, ARHGAP31, PPIG, LRRC45, OAT, HDAC7, GALNT2, SPTAN1, PPIF, POLR3D, SLC7A8, ENAH, CLEC3B, COMT, CEP68, EXOC7, SGK1,
PPIL3, RTL1, ITPK1, SLC22A23, RPS23, PAEP, GAP43, SEMA3D, SCFD2, CCNDBP1, ECH1, TSEN15, PHF11, FIBIN, CTDNEP1, WDR43, PAFAH1B1, CAPZA2, TRPS1, SULF2, DPEP1, DIP2C, HLCS, MEGF9, RETREG3,
SCAI, ARHGEF26, NPR2, RACGAP1, CCBE1, IVNS1ABP, TAF15, DHX32, HMG20A, ZFP14, AGPAT4, JAG1, F1S0K0_PIG, MUC1, NONO, A0A5G2RNA6_PIG, ASCC1, GFUS, CTRC, CAB39L, CD276, INTS3, I3LLG5_PIG, ZNF70, ALDH2,
COQ6, KLHL18, CCT4, CBFA2T2, PSMC1, KLHL14, RGL2, SEC63, ssc-miR-199b-5p, PTPN11, EEF2K, AFTPH, SLA-DMB, ZNF706, ORC4, SESN3, GASK1A, UFL1, CCDC82, CORO6, NDST2, NECTIN3, DUSP11, MNX1, PRRT1,
PPIE, RALBP1, DRAM2, PPIL2, PLXNB3, CAV2, UNC45B, RIN3, ANKRD27, SLC25A37, EI24, KLF9, FAM114A1, CLK1, LOC100522887, CCRL2, PUF60, UNK, TMTC4, HDAC9, CACNA2D1, WWP1, ZBP1, LOC100152940, C11orf52,
ADCYAP1R1, ARRB2, FAM178B, DOP1A, ESF1, NDFIP2, C12orf4, FHL5, APOA1, PRPF6, OSR2, GAL3ST1, LEMD3, TMEM63A, NDUFB8, MTARC1, DHX35, SEC61B, SARM1, TSLIG3A, TMEM67, ST7L, F1RJS7_PIG, PDXK, FAM13C,
MBTPS1, JMJD8, PPP1R3D, ENTPD4, A0A5G2R0P8_PIG, ANO6, CPT1B, ATRAID, LMF2, MRAS, AUTS2, LHX9, CREM, TMEM203, LOC100510975, ALDH6A1, GNPTG, HS1BP3, REV3L, SLC60A1, SH3PXD2A, PEG3, MATN2, VEGFD, MRC2,
CNPPD1, DCHS1, UTS2, NDUFAB1, CLDN8, PATZ1, RAB8B, HECA, TSNAX, MAML3, KIF16B, RET, ABI1, ADAMTS10, ABRAXAS2, VAX1, HP, HCFC2, MCM3AP, FGD1, EIF4EBP1, CCNY, NHERF2, LOC100522569, FLRT3,
CEBPZ, DDHD2, GP1BB, SNTB2, DAB2IP, ZC3H15, SLC29A3, USP32, TCTN1, SLC6A8, DCAF1, ZBTB43, ND6, GUCY1A1, SLA2, ASB1, TAF4, AGER, ASH2L, GTF3C5, LDLRAP1, TPX2, H2AW, PRMT5, CYTH2,
KMO, PARP1, TCF4, KANK1, NEK7, STX2, LOC100624131, GULP1, SEC11C, PLPP5, CCNT1, ASCC3, HNRNPH3, IGFBP4, GARS1, CHCHD2, RAB9A, INSIG1, SMARCD1, ARHGAP28, PUM1, RAB3GAP1, IKBKE, KANSL3, CTTNBP2NL,
ABCB8, TP53INP2, ITGB3, SLC4A3, RNF144A, SPRYD7, ZC3H14, GABRP, SLC5A2, ANKRD40, CSDC2, DCT, WSCD1, CRYL1, HOXD10, PANK1, MRPS15, TMEM231, SHISAL1, PLCG1, NAP1L1, SLC12A6, MSANTD2, KCTD20, LRP10,
PTPRG, TRAK2, ZBTB47, DDX3X, MST1R, CPD, KRAS, CCNB1, INPPL1, NAA35, TXNDC12, RTN4RL1, EFNA1, PAF1, ANKRD12, PACSIN2, TXNDC11, MRTFB, NEDD1, PAK6, AAK1, SS18, ITGB2, CERS2, SYF2,
ADCK5, I3L7K4_PIG, ssc-miR-769-3p, SCLY, UAP1, GATAD2B, EDNRA, F1RNZ2_PIG, TRIP11, TMEM263, PCSK7, BCL2L1, MAPKAPK5, PPP4R2, SMARCD3, FAM53B, TLR4, VPS36, RRP1B, SAMD8, PAX2, ATP7A, TYROBP, STXBP3, ZNF792,
RABIF, VAPA, FRMD4A, FICD, CREBBP, LANCL2, MBD6, BRPF1, HM13, AKT3, NARS1, NIBAN2, ZNF423, LIG3, ROBO1, FAM120C, MAK16, RBM24, ZBTB10, DNAJB9, U2SURP, FOXB1, ABCC5, CLPB, ARL15,
MED27, SLC16A1, SUCLA2, MAPK4, DNTTIP2, GLUD1, GATA2, LOC100152536, AZI2, WNK1, CELF2, CERS5, ABHD13, TNNC2, LMO3, SUZ12, GPS2, RCAN2, MPHOSPH9, ATG5, I3LAX9_PIG, RP1L1, PIGB, TNXB, ARNT2,
LIPE, SETX, ANAPC11, DOK1, TLCD3A, RUSC2, USF1, RASA2, SLC25A11, DNHD1, CCDC127, OXA1L, ZC3H7A, HSPH1, LRRC73, SPHK1, CDC73, PRKD1, WSB2, SEM1, MTMR10, ORMDL3, STMN2, RPP40, CDC27,
AGFG1, PDE6D, EIF3E, ITGAV, SMNDC1, PPWD1, CEBPD, B4GALT5, EXOSC10, ZNF507, STRN4, LOC102162486, FOXN2, SPP1, PAPOLA, KRT15, PHIP, MIR505, ICE1, TTPAL, FAXC, WDR26, DGCR2, TPCN1, FUS,
GRIA3, IDH3B, TOP2A, DUSP3, MARCKS, CAMK1D, POU6F1, SREK1IP1, SACM1L, SDC3, SMIM11, LOC100154128, IRAK3, NR4A3, EXO5, MTHFD2L, MFSD11, RYR2, HIBADH, FNDC1, SAP30BP, STC1, MAP2K4, PXDN, ARHGAP21,
GRIN2C, WDR48, A0A5G2QCF0_PIG, MYCT1, SENP5, PHETA2, UACA, NIPAL4, HIVEP1, CHMP5, INVS, PSMD3, POLR2G, C8orf82, TTLL3, ULK1, SELENOM, KCNQ5, WNT10B, ALG8, TPI1, PARP8, SPATS2, SNX7, CDAN1,
PRSS23, CCT7, RCBTB2, B4GALNT2, SF3B4, MATN4, ACKR3, RHNO1, PFKP, KCTD10, ETFB, ADGRL3, PIANP, NEXN, ACLY, RMI2, PCYT1A, EIF2B1, RPF2, TFPT, BNIP2, MAN2A2, USP34, MTSS1, SLC3A2,
METTL16, NRDC, GTF2A1, NGB, TSKU, SPECC1L, HNRNPDL, NGEF, ALOX5AP, TMEM106B, SMARCA4, SCAPER, CSNK2A2, C1orf53, ACAA2, SPG11, TRIM9, MORC2, XBP1, GIT1, PLTP, GLIPR2, DNAJC14, ERGIC2, CSF1,
SLC38A6, DEDD, TRIM47, EHD4, GATA5, ACKR2, FGFR1, ADAMTS15, KLHL24, CAMSAP2, ZNF362, INPP5K, PRKG1, ZNF516, KLHL28, MCAM, TMTC1, CYGB, ENPP2, RPP38, TNRC18, RAP1GAP2, PRDX4, ENOPH1, KLF7,
PDLIM3, SLC19A2, PPP2R2C, ZNF862, RECQL5, FAM171B, KPNB1, MAPK14, WASL, AHI1, STX7, CEP85, MAZ, THRB, CNNM3, IRS1, SGSM1, CAMK2G, COL18A1, CHMP2A, VPS53, SLC30A3, AKAP17B, BAZ1B, KCNJ8,
NFKBIA, OSBPL1A, P2RX2, ZNF831, RBPMS2, FAR2, REPS2, WWOX, ZRANB1, ZNF106, TMEM278, AKAP11, GOLGA4, PSMD10, LAS1L, LZTS2, CPXM1, KPNA3, ROCK2, NR2F1, CIZ1, APPBP2, TNFAIP3, PCIF1, STAT2,
CHMP4B, TOMM20, PRPS1, ssc-miR-365-3p, TRA2B, ADAMTS6, SUDS3, PREB, ADSL, CHN2, HIPK4, ARHGEF25, CORO2B, STK17B, CDK20, A0A5G2QDW9_PIG, DPYD, ECI2, FLNC, VTN, RBPMS, FURIN, RNPS1, MRPL13, MBIP,
KLF13, RAE1, PSMA4, MARCHF6, ARFGEF3, CHMP2B, RER1, EPHX2, ASXL2, CRBN, TTC28, VLDLR, C7, HNRNPA2B1, CMBL, HDHD2, ADAM22, WBP1, UPF3B, USP40, LOC110258131, BCL9, TXNDC15, MAPKAPK2, TMEM87A,
MPPED2, DMTF1, FOXJ1, CENATAC, GGT1, TBL2, LTBP2, SEC23IP, TRPM7, RNF41, WIPF2, FOLR2, EIF4A3, DDX18, AHR, OPHN1, CMIP, ADGB, ANLN, KCNE5, SEC24B, MGRN1, ATP6V1A, NRF1, TRAF1,
ILRUN, ZNF606, FADS6, CKM, F10, RAB30, SCO1, PIGP, TMEM255A, LMBR1, L1CAM, ssc-miR-1249, CFAP65, PLSCR4, DPY19L3, ZHX1, KIAA1671, LPAR1, SLC6A17, TTC13, TNS1, I3LM43_PIG, PTAR1, HUS1, TMEM170A,
IFRD1, RECK, PCGF2, LATS1, SF3A3, EBAG9, DST, OCRL, NR4A1, ATRN, ZDHHC9, NCAPG2, FHL3, ATXN1L, LDB3, CNTLN, ZRANB2, ACO2, STBD1, RNF111, F1S4M2_PIG, PTPRK, BASP1, VPS37A, HDAC6,
ATF7, CTPS2, GLYR1, RAB18, PRSS36, PKD1, RELT, ABCB5, LRRC8A, RNF125, SLIT2, ZBTB16, LRRN4, TM7SF3, WDR20, COPZ1, GJB1, ZNF148, CCT5, DAGLA, PIP4P2, EFTUD2, MIR181B-2, MIR338, NCK1,
PUS10, ATXN7L3, DENND6A, CD109, SORCS2, SH3PXD2B, PDK1, RSC1A1, PLCD1, CD37, PLPP4, SEPTIN5, VPS41, ECHDC2, EXOSC4, PDS5B, EFR3B, HIRA, HHEX, LOC100521562, ADAMTS13, EN2, PCCB, PDCD1LG2, INTS6,
ATP6V0C, MGA, SIDT2, ENTPD5, TSPAN2, RSL1D1, NCBP1, HTRA3, NCS1, ANKS1A, KCNQ4, STON2, ADCY6, PEX5, IGFBP2, SH3BGRL, SLC8A1, FOXP4, C4A, SRP72, SOCS5, TMEM115, UCHL5, SLC44A1, INO80,
NOL12, ECE1, PLXND1, LRBA, METTL9, ZZZ3, RPL3, GBF1, NFASC, SLC18A2, RASL11B, CNOT9, LHFPL1, LOC102158693, KDM1A, RGS6, ERGIC3, LOC110259162, COQ9, ASPDH, SELENON, MGAT5, SRSF11, SGMS1, NR1D2,
JPH4, SMARCA2, TM9SF4, USP15, KLF12, KCTD12, DTNB, ID1, MTHFSD, CLEC2B, ZNF385B, CD86, ITPRIP, OLFML2A, MAP3K7, MBOAT2, ALDH1L2, ENDOD1, CLOCK, RAN, SLC25A3, TWF1, PBXIP1, IKZF2, RBCK1,
INPP5F, NCKAP5L, NAV3, MAP3K20, MAP3K3, ANAPC4, CILK1, EXOSC9, CHD2, PHLDA1, MAGI3, LOC100520329, GRIK3, MFNG, ID4, PSMB1, PLPP2, CHPF, VIL1, MYBL2, MAGT1, SZRD1, FGD4, TMEM135, MANEA,
TRIM44, ATP6V1G2, NHLRC2, NHSL1, WNT2B, ATP2A3, MYCBP2, ARSA, A0A286ZS34_PIG, ARIH2, ST13, CRYM, CDK7, TMEM213, DGKD, IL17F, TCF25, TLN1, BABAM1, PDCL3, CCAR1, TAF5L, PSIP1, PAN2, HDAC4,
EMC1, SH3YL1, LGALS3, GPX4, UBL7, PRTFDC1, CYP2A19, RING1, EXOC5, RGPD4, GREM1, GPC3, RBAK, CPXM2, BBC3, CTBP2, TRA2A, CEP164, TCF7L2, CASD1, TSPAN11, UGCG, FBXO42, LOC102165849, POSTN,
PARP16, CEBPG, DHX16, UGGT1, GAS7, RASAL2, CALCOCO2, SLC4A4, RSF1, PSME3, COX7A1, FABP5, AHCY, CCDC88C, PDK3, GRIFIN, TTC33, A0A5G2QK97_PIG, SERPINB9, SUPT5H, HIP1R, ZMIZ1, KIF21B, MIA3, USP3,
IGSF1, TRIM26, SHE, COQ5, ATP5PB, TMEM259, ADGRB2, C1QTNF2, ITSN2, MRPS24, DUSP5, LOC100521140, TMEM214, AP5Z1, UVRAG, SLC7A7, TESK1, SLC43A2, MBP, DECR1, CSF3R, NR2C2, DNAJB2, LOC100153468, TIMCC,
PIGN, POT1, GRK3, ITGA6, IL13RA1, PCBP4, ssc-miR-139-5p, STAB1, FBXO9, BOD1L1, KCTD9, MIR1343, KCMF1, RPS2, RHBDF2, BCL11B, KANSL2, SLC44A4, PI4K2A, TMEM63B, METTL3, EIF5B, OFD1, LRPPRC, KIFAP3,
MOK, FBXL4, ARHGEF16, MYO5A, TBC1D5, GOLGA1, APH1A, C2, MED17, AAMP, LAMTOR3, BHLHE41, CAMK1, LOC100154179, ETS1, MCMBP, SHISA5, FBXO33, TMOD3, RANBP10, PDE4B, SSTR5, TMTC2, SNX17, CASTOR1,
MAP3K9, ZDHHC6, NUP62, HMX3, NIFK, AKIRIN1, EXT1, SPI1, CREB3L2, LINGO1, NEMF, PRMT1, RBPJ, FUCA2, DDIT3, MYH1, KIF2A, PINX1, ENO1, EEF1AKMT3, SPOCK2, TAB2, ZMYM4, CAPN15, DPT,
AHCTF1, BOD1, PCLAF, MRPS26, BCL9L, HNF4A, TTC39A, NPW, DGKQ, ACO1, CTSO, LRIG2, RBM22, HNRNPAB, ACP2, SCYL2, GMPPA, ABAT, SLC1A5, BACE2, H2AC12, MBD2, RAB1A, DPP9, SHISA9,
APAF1, SRSF4, DIPK2B, LGALS7, SAP30L, TMTC3, TMEM175, VPS35, SNW1, CUL1, LRRTM3, IREB2, ZDHHC2, NCOA3, RAB11FIP2, ADO, PAK3, FAM174B, CSF2RB, FRZB, TADA2B, SEMA3B, SENP1, ARPC4, CCT6A,
ATG9A, C1QC, ABI2, HS2ST1, PXMP4, HERC2, NUP214, ANKRD50, ACSS3, PCDH7, CLMP, HNRNPD, SEPTIN11, FLT1, LMBRD2, DNAJA1, DENND4C, KATNAL1, AKAP10, CDKN2B, UBE3C, KIF7, BCAT1, AUP1, ANP32A,
PECR, EEF2, RPS6KA3, RCOR3, PGAP3, LRRC57, TXNRD1, RPS27A, HDGFL3, SLCO2B1, MAVS, BSP1, GOLIM4, MOSPD3, UBE2W, CRYAB, MIR503, CDK14, PARL, TRERF1, NDUFV2, KLHDC2, EPG5, ATP2B1, ENG,
ECE2, ARFGEF2, CHSY1, AHCYL1, PPP2R1B, LGI1, CMPK1, EIF1AY, CDC42BPA, FCHO2, WNK2, SLCO3A1, HSPB8, MECP2, ATG13, MRPL18, SESN1, CIITA, CRLF3, APOA4, FZD7, ALDH1A2, COX5A, RBBP7, SRGAP2,
CYP2B6B, SMARCA1, ENPP4, UBTF, PLA1A, NAA50, BYSL, DYNC1LI2, GTF3C4, RAPH1, BCL6, LPAR4, NUP155, ARMH3, RIPK2, BTBD19, REXO2, PGS1, PDIA4, CCDC71L, PIP4P1, SLC35G1, CLEC14A, ST3GAL3, LOC110258620,
TBC1D10A, PDE1C, UST, LGALS1, PACS1, GRB2, DIXDC1, SEC14L1, KREMEN1, GLS, XPO6, LOC110258323, LIMS1, RNF145, KRT18, PHRF1, FOXP3, APBB2, CWF19L2, FBXO6, SULF1, COG2, ERI3, PLEKHM3, MX1,
LYVE1, PACSIN1, DUSP16, PTPRB, TIPARP, SDF4, JCAD, QPRT, ACKR1, KLHL42, FBH1, AGPAT1, EPHA5, GATC, IFI30, SPRED3, CNOT11, CWC25, GLO1, DIS3L2, PRKCI, SMARCC1, TADA1, MMP16, HSPA12A,
MAPK6, SYN2, BTBD3, ZNF511, LOC100521688, HAS1, SNX5, PARP2, HSD17B12, HR, ABCA9, GPR173, THBS3, CCDC93, RBM26, RBM48, VPS4A, LOC100737265, SDF2, HADHA, HIVEP2, PAFAH2, LOC100513346, APCDD1L, KAT6A,
RASIP1, ADGRG6, CDK16, MANF, ST6GALNAC4, PJA2, SEC62, TGFBR3, NOTCH4, SPAG5, LOC100624329, EMILIN2, CKB, OSMR, SYAP1, NR1D1, RABGEF1, PKP4, TOMM7, ZBTB44, SBNO2, ABHD12, ADGRL4, SCNN1A, TMEM184A,
SRPK1, ADAMTS5, TMEM201, KDM4C, SMARCB1, NCL, RIT1, SRSF5, PPARD, MEOX1, RBBP6, SLC19A1, DGCR8, WAPL, VDAC3, SMAD6, ACER3, PEAK1, PLD2, EFR3A, TTLL1, MIR105-1, CYB5A, ACE2, CUEDC2,
TRDMT1, MARCHF5, IKZF5, GLI2, MTARC2, MYO9A, MCU, ITGB1BP1, FHOD3, ITGB4, A0A5G2QED1_PIG, ITGB1, ADIPOR2, VAMP3, JAM2, AVEN, DNAJB5, CREB1, DPP7, AP1S2, TULP4, HHAT, SP2, RERE, UBE4B,
FAM8A1, CCDC39, RGS10, MAP1LC3A, CDKL5, CRACD, UQCC2, ZDHHC20, LSM2, PLLP, DUSP18, ADORA2A, KDM5A, PPP6R1, ZMYM3, SRCAP, ARHGAP12, PKIA, RAP2C, SPAG1, TAB3, ASPHD2, GARRE1, ARL8B, IRF3,
BACC1, HEBP1, PSMF1, RPL32, PHETA1, CCDC50, PTDSS1, SNRPG, TCF21, TMEM39A, KLHDC3, ITGA2, TM2D3, ACVRL1, TGFBRAP1, ZNF281, ARL2, C18orf25, PRKCA, RAB31, TANGO2, ATOH8, RAD21, CLNS1A, TEP1,
RASSF2, PCDH9, SLC39A7, OLFML2B, CD209, ERLEC1, NQO2, PRM1, LOC100153598, DEK, SPAG9, TOP2B, NFATC2, FHIP1B, PIGU, PREX1, SARAF, DROSHA, SPPL3, APMAP, MINPP1, FIP1L1, CTSZ, RGS4, MESP2,
HPGD, SPOPL, RYBP, ATP9A, ENTREP3, MMRN1, GORASP1, GADD45B, GORASP2, SCPEP1, CBL, PSMD11, FARP1, SMC6, PEX19, TARDBP, DOCK1, WWTR1, VAMP7, MSMO1, ADH5, P2RX5, GPX5, SHOC2, RPS6KB1,
GBA1, CMKLR1, COPS2

Genes annotated directly: confidence 2, Array (852):
A0A286ZUD7_PIG, A0A287B6B5_PIG, A0A5G2QBT0_PIG, A0A5G2QKX6_PIG, A2M, ABCB7, ABCG2A, ABHD16A, ABHD2, ABI3BP, ACTC1, ACTG1, ACTN1, ACTN4, ACTR10, ACTR1A, ACTR2, ACTR3, ACY1, ADD3, ADGRA2, ADGRD1, ADGRE5, ADGRL2, ADNP,
AEBP1, AFF4, AGPS, AHNAK, AIDA, AIMP1, AKAP13, AKR1A1, ALG10, ALG11, AMOT, AMOTL1, ANG, ANKRD17, ANKRD9, ANPEP, ANTXR1, ANTXR2, ANXA11, ANXA5, ANXA6, AP3M1, APEX1, APLP2, ARCN1,
ARF1, ARFGAP3, ARHGAP5, ARHGEF9, ARID2, ARL6IP5, ARL6IP6, ARPC2, ARRB1, ARRDC4, ARVCF, ASIC1, ATAT1, ATF4, ATF6, ATF6B, ATF7IP, ATG4A, ATP11B, ATP1A1, ATP1B1, ATP5F1B, ATP5IF1, ATP5MC1, ATP5MC2,
ATP6V0E1, ATP8, ATRNL1, ATRX, ATXN1, ATXN2, AWN, B2M, B4GALT1, BAG6, BAZ2B, BBX, BCL7C, BCLAF1, BGN, BIRC6, BMP4, BMPR1A, BMPR2, BNIP3, BNIP3L, BPNT2, BRAF, BRD2, BSG,
BTBD7, BZW1, C1orf21, C1QB, C1QTNF1, C1QTNF6, C5orf51, CACUL1, CALD1, CALM1, CALU, CAP1, CAP2, CAPN2, CAPZB, CAVIN2, CAVIN3, CBX3, CCDC186, CCDC25, CCDC80, CCL19, CCN1, CCN2, CCN3,
CCND2, CCNG1, CCNI, CCNT2, CCSER2, CD164, CD47, CD55, CD59, CD9, CDC42, CDC42EP3, CDC45, CDH13, CDIPT, CDK4, CDKN1B, CDS2, CETN2, CFH, CFLAR, CHP1, CHPF2, CHRDL1, CITED2,
CLDND1, CLIC4, CLINT1, CNGB1, CNIH4, CNN3, COL14A1, COL3A1, COL5A1, COL5A2, COL8A1, COPA, COPG1, COPZ2, CORO1C, COX6A1, COX7A2L, CPE, CPED1, CPNE3, CREG1, CRIM1, CRISP1, CRISPLD2, CSDE1,
CSNK2A1, CST3, CSTB, CSTF2T, CTNNB1, CTSB, CTSC, CTSH, CXCL12, CYB5B, CYBRD1, CYLD, DAB2, DAD1, DAZAP2, DBNDD2, DCAF7, DCTN4, DDOST, DDR1, DDR2, DDX17, DDX6, DEGS1, DES,
DHRS3, DIMT1, DISP1, DLG5, DPY30, DPYSL2, DUSP1, DYNLL1, DYNLL2, DYNLRB1, DYNLT1, DYRK1A, EBF1, EDDM3B, EDNRB, EEF1B2, EFEMP1, EIF2A, EIF3H, EIF3K, EIF3L, EIF4A1, EIF4A2, EIF4EBP2, EIF4G3,
EIF4H, EIF5, EIF5A, EIF6, ELN, ELOVL5, EMP2, EMP3, ENPP1, ENTPD1, EPAS1, EPS15, ERCC3, ERP44, ESD, ETV6, EWSR1, EXOC1, EXOC2, EXOC4, EXOSC7, F11R, F8, FAM171A1, FBLN1,
FBLN5, FBXL20, FBXO21, FBXO32, FCGRT, FCN2, FEM1B, FERMT2, FGFR2, FGL2, FHIP2A, FKBP10, FLNB, FLOT1, FLRT2, FMOD, FNDC3B, FOXK2, FOXN3, FOXO1, FOXO3, FRMD6, FRS2, FRY, FRYL,
FTL, FUBP1, FXYD6, FXYD7, FYCO1, FYN, FZD4, G3BP1, GAB1, GABARAP, GABBR1, GANAB, GET4, GGN, GHSR, GJA1, GLG1, GLIS3, GLT8D1, GLTP, GLUL, GNA13, GNAI2, GOLGA7, GOLPH3L,
GOSR1, GOT2, GPC6, GPCPD1, GPI, GPM6B, GRN, GSC2, GSK3B, GTF2A2, GYG1, H1-3, H3-3A, HACD2, HACD3, HBB, HDAC1, HECTD2, HIF1A, HIP1, HIPK1, HLA-DRA, HMBOX1, HMGN4, HNRNPA1,
HNRNPF, HNRNPK, HNRNPL, HNRNPUL1, HOOK3, HSD17B8, HSP90AA1, HSP90AB1, HSP90B1, HSPA5, HSPA8, HSPB6, HSPD1, HSPG2, HTRA1, HUWE1, I3LBH4_PIG, ICA1L, ID2, IDH2, IDS, IFIT5, IFNGR1, IGBP1, IGF1R,
IGFBP7, IGSF10, IKZF3, IL1R1, IL6ST, ILK, IQGAP1, IRAG1, ISG12(A), IST1, ITGA1, ITM2C, ITPA, JAZF1, JMJD1C, JOSD1, KANK4, KARS1, KCNMA1, KCNMB1, KIDINS220, KIF5B, KIFBP, KIRREL1, KIT,
KLF5, KLF6, KMT2A, KMT2E, KRTCAP2, LAMA2-2, LAMA4, LAMB2, LAMC1, LAPTM4A, LAPTM4B, LARP1, LCN8, LDB2, LDHB, LENG8, LGALS8, LGALS9, LGALSL, LGMN, LIFR, LIMA1, LIX1L, LOC100127131, LOC100154071,
LOC100158121-2, LOC100513889, LOC100514909, LOC100515348, LOC100515554, LOC100517166, LOC100519675, LOC100524855, LOC100621389-5, LOC100624648, LOC100624650, LOC100737113, LOC100737768, LOC100739719, LOC102164863, LOC102165761, LOC110261265, LPCAT3, LPP, LRP6, LRRC28, LTA4H, LTBP1, LY6G5B, MAB21L3,
MACF1, MAGED1, MAOA, MAP1B, MAPK1, MAPK1IP1L, MAPRE1, MAPRE2, MAX, MBNL1, MBNL2, MCL1, MCOLN2, MDH1, MDH2, MEAF6, MED13, MED13L, MED28, MEF2A, MEF2D, MFAP5, MGLL, MGP, MICAL3,
MICU2, MID1, MIR328, MIR370, MIR574, MKLN1, MLEC, MMADHC, MMP2, MORF4L1, MPZL1, MRPL17, MRPS10, MSL3, MSN, MSRB3, MTCL2, MTDH, MYADM, MYH11, MYL12A, MYLK, MYO1D, MYOF, NACA,
NAV1, NCOA1, NCOA6, ND4L, NDRG1, NDUFS4, NDUFV3, NEO1, NF1, NFE2L1, NFE2L2, NFIB, NFKBIZ, NIBAN1, NICN1, NID1, NISCH, NKTR, NOTCH2, NPC2, NPTN, NR2F2, NRAS, NRP1, NSD3,
NTRK2, NTRK3, NUCKS1, NUDT4, NUFIP2, NXN, OAS2, ODF2, OGA, OGN, OLA1, OTUD5, P4HA1, PABPC1, PABPN1, PAK2, PAPSS2, PARVA, PBX1, PBX2, PCBP1, PCBP2, PCK1, PCMTD1, PCOLCE,
PDCD6IP, PDE3A, PDE4D, PDE5A, PDGFD, PDGFRA, PDHA1, PDIA3, PECAM1, PEMT, PFN2, PGK1, PGRMC2, PHF20L1, PHYH, PI15, PI16, PI4KA, PIAS1, PICALM, PIGA, PIK3C2A, PIK3C3, PIK3R1, PKIG,
PKM, PLAC9, PLCB4, PLD3, PLOD2, PLP2, PLPP1, PLPP3, PLS3, PLXDC1, PNRC1, PNRC2, POLDIP3, POLR2F, POPDC1, POU2F1, PPA1, PPIA, PPIB, PPM1A, PPP1CB, PPP1CC, PPP1R12A, PPP1R2, PPP2CB,
PPP2R1A, PPP3CA, PPP3CB, PPT1, PPT2, PRCP, PRDM2, PRDX1, PRELP, PRIMA1, PRKAR1A, PRKAR2A, PRNP, PRPF8, PRRC2A, PRRC2C, PRRX1, PRRX2, PRUNE2, PSAP, PSENEN, PSMB4, PSMB6, PSP-I, PTEN,
PTGIS, PTI, PTP4A1, PTPN13, PTPN14, PTPRS, PXK, QDPR, QKI, R3HDM2, RAB10, RAB23, RAB2A, RAB5A, RAB7A, RACK1, RAD23B, RALGAPA1, RALGAPB, RARRES2, RB1CC1, RBM39, RBMX, RDX, REEP3,
RGS2, RGS5, RHBDD2, RHOB, RHOJ, RND3, RNF10, RNF13, RNF38, RNF4, ROMO1, RPL10A, RPL12, RPL14, RPL19, RPL24, RPL34, RPL36AL, RPL4, RPL5, RPL6, RPL8, RPN1, RPRD2, RPS12,
RPS18, RPS24, RPS27, RPS5, RPS6, RPS9, RPSA, RRAGA, RRAS, RRBP1, RSPO3, RTN3, RYK, S100A11, S100A6, SAP18, SAT1, SCARA5, SCARB2, SCD5, SDCBP, SDHA, SEC23A, SEC24D, SEC31A,
SEL1L, SELENOF, SELENOP, SEMA3C, SEMA5A, SEPTIN7, SERINC1, SERP1, SERPINE1, SERPINF1, SERPINH1, SETBP1, SF3B1, SF3B3, SFRP1, SFRP2, SGCD, SGCE, SGSH, SH2B3, SLA-11, SLA-2, SLA-6, SLA-DMA, SLA-DQA,
SLA-DQB1, SLA-DRB1, SLAIN2, SLC25A5, SLC2A3, SLC30A9, SLC31A1, SLC38A2, SLC40A1, SLIT3, SLK, SMAD4, SMARCA5, SMTN, SNU13, SOD1, SON, SORBS1, SORBS2, SORCS1, SORT1, SOS2, SPCS2, SREBF2, SRF,
SRGN, SRI, SRPRA, SRPX, SRRM2, SRSF1, SRSF3, SSB, ssc-miR-150, ssc-miR-181d-5p, ssc-miR-202-5p, ssc-miR-499-5p, STAT1, STAT3, STAU2, STIM1, STOM, STT3A, SUMO2, SURF4, SVIL, SYNE1, SYNJ2BP, SYNPO2, TACC1,
TAF2, TAF9B, TAGLN2, TAOK1, TBCD, TBL1XR1, TEAD1, TEK, TENT5A, TET1, TET2, TFPI2, TGFBR2, TGM2, THBS1, THRA, THRAP3, THY1, TIMP1, TIMP3, TJP1, TLR3, TM4SF1, TM9SF3, TMED10,
TMED2, TMEM141, TMEM45A, TMEM47, TMEM59, TMEM9B, TMSB10, TNC, TNFRSF1B, TNKS2, TPM1, TPM2, TPST1, TRAM2, TRAPPC6B, TRIOBP, TRIP12, TSC22D1, TSPAN3, TTBK1, TTC7B, TUBB, TUBG2, TUT4, TXNIP,
UBA1, UBA3, UBAP2, UBAP2L, UBB, UBE2H, UBE2L3, UBN2, UBR4, UNC5B, USP22, USP24, USP25, USP7, USP9X, UTRN, VAPB, VCAN, VCP, VEZF1, VGLL3, VKORC1, VPS28, VPS29, VSIG4,
WAC, WASHC5, WBP1L, WDR82, WIPF1, WSB1, YAP1, YBX3, YEATS2, YIPF3, YPEL5, YWHAH, YWHAQ, YWHAZ, ZAR1, ZBTB17, ZBTB20, ZCCHC24, ZEB2, ZFHX3, ZFP36L1, ZFP36L2, ZFPM2, ZMYND11, ZNF207,
ZNF652, ZYX

Genes annotated directly: confidence 3, Array (60):
NFAT5, CAV1, ANXA2, EEF1A1, VCL, PGM5, SPARCL1, ATP6, COL1A2, DDX39B, VIM, ACTA2, LUM, ND2, IGF1, ND3, ACTB, LAMP2, CFL1, ssc-miR-10a-5p, COL6A1, RPS4X, GAPDH, FHL1, ND4,
COX1, TAGLN, ACTG2, SPARC, NUDT3, TMBIM6, TIMP2, FN1, MUC13, DCN, COX2, IGFBP5, JAK1, FBN1, MYL9, YWHAB, TUBA4A, TSC22D3, PTMA, SSR2, ITM2B, TMSB4X, COL6A2, RPS3, ND1,
ND5, GNAS, FKBP1A, APP, COX3, SDHB, CYTB, IGF2, ABLIM1, COL6A3
